Organism: Homo sapiens
Source: Human Phenotype Ontology gene annotations

Genes with this phenotype in their diseases (51):
- ATP2B1 (ATPase plasma membrane Ca2+ transporting 1): intellectual developmental disorder, autosomal dominant 66 (OMIM:619910, 1/12)
- KDM2B (lysine demethylase 2B): neurodevelopmental disorder with congenital cardiac defects and variable renal and ocular abnormalities (OMIM:621474, 3/3)
- MYH6 (myosin heavy chain 6): atrial septal defect 3 (OMIM:614089)
- DOHH (deoxyhypusine hydroxylase): neurodevelopmental disorder with microcephaly, cerebral atrophy, and visual impairment (OMIM:620066, 2/5)
- KDM6B (lysine demethylase 6B): neurodevelopmental disorder with coarse facies and mild distal skeletal abnormalities (OMIM:618505, 1/49)
- PTF1A (pancreas associated transcription factor 1a): permanent neonatal diabetes mellitus-pancreatic and cerebellar agenesis syndrome (OMIM:609069, occasional)
- USP18 (ubiquitin specific peptidase 18): pseudo-TORCH syndrome 2 (OMIM:617397, 1/5)
- GET3 (guided entry of tail-anchored proteins factor 3, ATPase): dilated cardiomyopathy 2H (OMIM:620203, 1/2)
- GDF1 (growth differentiation factor 1): congenital heart defects, multiple types, 6 (OMIM:613854)
- PRDM13 (PR/SET domain 13): pontocerebellar hypoplasia, IIA 17 (OMIM:619909, 1/8)
- PRRX1 (paired related homeobox 1): agnathia-otocephaly complex (OMIM:202650, 1/1)
- NF1 (neurofibromin 1): neurofibromatosis-Noonan syndrome (OMIM:601321)
- ATIC (5-aminoimidazole-4-carboxamide ribonucleotide formyltransferase/IMP cyclohydrolase): AICA-ribosiduria (OMIM:608688, 1/1)
- SHMT2 (serine hydroxymethyltransferase 2): neurodevelopmental disorder with cardiomyopathy, spasticity, and brain abnormalities (OMIM:619121, 1/5)
- DHRS3 (dehydrogenase/reductase 3): craniosynostosis-scoliosis syndrome (OMIM:621499, 1/1)
- NR2F2 (nuclear receptor subfamily 2 group F member 2): 46,xx sex reversal 5 (OMIM:618901, 1/3)
- SH3PXD2B (SH3 and PX domains 2B): Frank-Ter Haar syndrome (OMIM:249420, 1/1)
- IFT56 (intraflagellar transport 56): biliary, renal, neurologic, and skeletal syndrome (OMIM:619534, 1/6)
- ACTC1 (actin alpha cardiac muscle 1): atrial septal defect 5 (OMIM:612794, 20/20)
- MEIS2 (Meis homeobox 2): cardiac malformation, cleft lip/palate, microcephaly, and digital anomalies (OMIM:600987, 1/1)
- RPL11 (ribosomal protein L11): Diamond-Blackfan anemia 7 (OMIM:612562)
- TRIP4 (thyroid hormone receptor interactor 4): spinal muscular atrophy with congenital bone fractures 1 (OMIM:616866, 2/6)
- RNU5B-1 (RNA, U5B small nuclear 1): neurodevelopmental disorder with seizures and joint laxity (OMIM:621302, 1/1)
- H4C9 (H4 clustered histone 9): Tessadori-Van Haaften neurodevelopmental syndrome 4 (OMIM:619951, 1/3)
- RBSN (rabenosyn, RAB effector): congenital myelofibrosis with anemia, neutropenia, developmental delay, and ocular abnormalities (OMIM:620939, 1/3)
- CEP295 (centrosomal protein 295): Seckel syndrome 11 (OMIM:620767, 1/4)
- G6PC3 (glucose-6-phosphatase catalytic subunit 3): autosomal recessive severe congenital neutropenia due to G6PC3 deficiency (OMIM:612541, 7/12)
- COG7 (component of oligomeric golgi complex 7): COG7-congenital disorder of glycosylation (OMIM:608779, 2/3)
- FLII (FLII actin remodeling protein): cardiomyopathy, dilated, 2j (OMIM:620635, 1/3)
- KDM5B (lysine demethylase 5B): intellectual developmental disorder, autosomal recessive 65 (OMIM:618109, 1/3)
- TBX5 (T-box transcription factor 5): Holt-Oram syndrome (OMIM:142900, 47/130)
- CHD7 (chromodomain helicase DNA binding protein 7): CHARGE syndrome (OMIM:214800, 1/3)
- ADK (adenosine kinase): adenosine kinase deficiency (OMIM:614300, 2/6)
- EIF4A2 (eukaryotic translation initiation factor 4A2): neurodevelopmental disorder with hypotonia and speech delay, with or without seizures (OMIM:620455, 1/1)
- STK4 (serine/threonine kinase 4): combined immunodeficiency due to STK4 deficiency (OMIM:614868, 2/3)
- GATA6 (GATA binding protein 6): atrial septal defect 9 (OMIM:614475, 2/4)
- CILK1 (ciliogenesis associated kinase 1): Cranioectodermal dysplasia 6 (OMIM:621337, 1/1)
- NKX2-5 (NK2 homeobox 5): atrial septal defect 7 (OMIM:108900, 1/1)
- NAA10 (N-alpha-acetyltransferase 10, NatA catalytic subunit): Ogden syndrome (OMIM:300855, 1/8)
- ZNF668 (zinc finger protein 668): neurodevelopmental disorder with poor growth, large ears, and dysmorphic facies (OMIM:620194, 1/3)
- KAT6A (lysine acetyltransferase 6A): autosomal dominant intellectual disability-craniofacial anomalies-cardiac defects syndrome (OMIM:616268, 1/4)
- POLR3A (RNA polymerase III subunit A): Wiedemann-Rautenstrauch syndrome (OMIM:264090, 1/3)
- H4C3 (H4 clustered histone 3): Tessadori-van Haaften neurodevelopmental syndrome 1 (OMIM:619758, 1/3)
- PGAP1 (post-GPI attachment to proteins inositol deacylase 1): intellectual disability, autosomal recessive 42 (OMIM:615802, 1/2)
- ATP9A (ATPase phospholipid transporting 9A): neurodevelopmental disorder with poor growth and behavioral abnormalities (OMIM:620242, 1/3)
- FILIP1 (filamin A interacting protein 1): neuromuscular disorder, congenital, with dysmorphic facies (OMIM:620775, 1/5)
- RRAGC (Ras related GTP binding C): Long-Olsen-Distelmaier syndrome (OMIM:620609, 1/3)
- IDH1 (isocitrate dehydrogenase (NADP(+)) 1): Metaphyseal chondromatosis with D-2-hydroxyglutaric aciduria (ORPHA:99646, occasional)
- EEFSEC (eukaryotic elongation factor, selenocysteine-tRNA specific): neurodevelopmental disorder with progressive spasticity and brain abnormalities (OMIM:621102, 1/1)
- BUB1 (BUB1 mitotic checkpoint serine/threonine kinase): microcephaly 30, primary, autosomal recessive (OMIM:620183, 2/2)
- HEATR3 (HEAT repeat containing 3): Diamond-Blackfan anemia 21 (OMIM:620072, 1/6)

Genes in whose patients this phenotype was looked for and not seen (2):
- KMT2D (lysine methyltransferase 2D): Kabuki syndrome 1 (OMIM:147920, 0/6)
- KDM6A (lysine demethylase 6A): Kabuki syndrome 1 (OMIM:147920, 0/6)

Phenotype: Secundum atrial septal defect
A kind of atrial septum defect arising from an enlarged foramen ovale, inadequate growth of the septum secundum, or excessive absorption of the septum primum.
Identifier: HP:0001684
Synonyms: Atrial septal defect, ostium secundum type; Ostium secundum atrial septal defect; Patent ostium secundum
Parent terms: is a Atrial septal defect
